mmu-miR-6909-3p
Mus musculus, DIANA-TarBase v9

Targets supported by HITS-CLIP (1):
- Mbd6 (methyl-CpG binding domain protein 6)
